Disease: cone-rod dystrophy and hearing loss
Species: Homo sapiens
Database: GenCC gene-disease validity submissions
Identifier: MONDO:0014980

Genes (1):
- CEP78 (centrosomal protein 78): strong (unknown, ClinGen); definitive (autosomal recessive, G2P) PMID:27588451 PMID:27627988
